Organism: Homo sapiens
Source: Enrichr library Rummagene signatures
Set type: gene sets mined from supplementary tables of open-access papers
Resource: https://rummagene.com/

Labelled up (10):
YWHAQ, RPS29, YWHAG, RPL7, TUBA1A, PFKL, RPL7A, CCT8, RPS4X, RPS16

Gene list: PMC8375304-Table 5.XLSX-Reactome up-regulated-Unnamed 17
Study: PMC8375304
